negative regulation of toll-like receptor 9 signaling pathway
Rattus norvegicus, Gene Ontology annotations

Any process that stops, prevents, or reduces the frequency, rate, or extent of toll-like receptor 9 signaling pathway.

Identifier: GO:0034164
Synonyms: negative regulation of TLR9 signaling pathway; negative regulation of toll-like receptor 9 signalling pathway
Parent terms: is a regulation of toll-like receptor 9 signaling pathway; is a negative regulation of cytoplasmic pattern recognition receptor signaling pathway
Regulates: negatively regulates toll-like receptor 9 signaling pathway
Aspect: biological process
Evidence codes: ISO sequence orthology

Genes annotated directly: involved in, ISO (5):
Gramd4, Pld3, Ppt1, Ptprs, Rab7b
